Disease: multiple synostoses syndrome 1
Species: Xenopus tropicalis
Database: Alliance of Genome Resources disease annotations
Description: A multiple synostoses syndrome is characterized by multiple joint fusions, usually commencing in the hands, conductive deafness, and characteristic facial features, including a broad, tubular-shaped nose and a thin upper vermilion and that has material basis in heterozygous mutation in the NOG gene on chromosome 17q22.
Identifier: DOID:0081317
Synonyms: DEAFNESS-SYMPHALANGISM SYNDROME OF HERRMANN; FACIOAUDIOSYMPHALANGISM SYNDROME; SYMPHALANGISM-BRACHYDACTYLY SYNDROME; SYNOSTOSES, MULTIPLE, WITH BRACHYDACTYLY; SYNS1; WL SYNDROME
Parent terms: is a brachydactyly; is a multiple synostoses syndrome; is a Distal Symphalangism; is a Deafness
Evidence codes: IEA electronic annotation

Associated genes (2):
- gdf5 (growth differentiation factor 5): implicated via orthology, IEA based on GDF5 (Hsa)
- nog (noggin): implicated via orthology, IEA based on NOG (Hsa)
